microRNA set: NONHSAG022113
Species: Homo sapiens
Database: miEAA, NPInter mature

microRNAs (70):
hsa-miR-31-5p, hsa-miR-4458, hsa-miR-5688, hsa-miR-1271-3p, hsa-miR-301b-3p, hsa-miR-3666, hsa-miR-1197, hsa-miR-130b-3p, hsa-miR-4429, hsa-miR-520d-5p, hsa-miR-93-3p, hsa-miR-708-3p, hsa-miR-372-3p, hsa-miR-1224-3p, hsa-miR-18b-5p, hsa-miR-520e-3p, hsa-miR-196b-3p, hsa-miR-182-3p, hsa-miR-96-5p, hsa-miR-224-5p, hsa-miR-200a-5p, hsa-miR-4319, hsa-miR-106b-3p, hsa-miR-302e, hsa-miR-520a-5p,
hsa-miR-18a-3p, hsa-miR-146a-3p, hsa-miR-519d-3p, hsa-miR-670-5p, hsa-miR-379-3p, hsa-miR-302a-3p, hsa-miR-302b-3p, hsa-miR-454-3p, hsa-miR-3139, hsa-miR-138-2-3p, hsa-miR-542-3p, hsa-miR-324-3p, hsa-miR-302d-3p, hsa-miR-320d, hsa-miR-520c-3p, hsa-miR-506-3p, hsa-miR-106a-3p, hsa-miR-6835-3p, hsa-miR-362-5p, hsa-miR-6893-3p, hsa-miR-331-3p, hsa-miR-495-3p, hsa-miR-146b-5p, hsa-miR-370-3p, hsa-miR-3167,
hsa-miR-125a-3p, hsa-miR-20b-3p, hsa-miR-876-5p, hsa-miR-301a-3p, hsa-miR-320b, hsa-miR-7153-5p, hsa-miR-320c, hsa-miR-130a-3p, hsa-miR-19b-1-5p, hsa-miR-665, hsa-miR-3529-5p, hsa-miR-141-3p, hsa-miR-28-3p, hsa-miR-526b-3p, hsa-miR-329-3p, hsa-miR-125b-5p, hsa-miR-4295, hsa-miR-373-3p, hsa-miR-4500, hsa-miR-520b-3p
